resveratrol
Homo sapiens, DSigDB

Evidence: ChEMBL activity

Targets (19):
- SIRT1 (sirtuin 1)
- RELA (RELA proto-oncogene, NF-kB subunit): EC50 5203.0 nM
- NFKB1 (nuclear factor kappa B subunit 1): EC50 5203.0 nM
- HIF1A (hypoxia inducible factor 1 subunit alpha): Potency 10000.0 nM
- PRKCA (protein kinase C alpha)
- MAPT (microtubule associated protein tau): Potency 8912.5 nM; Potency 10000.0 nM; Potency 17782.8 nM
- FOXO3 (forkhead box O3)
- ATAD5 (ATPase family AAA domain containing 5): Potency 14581.0 nM; Potency 2908.1 nM
- AKT1 (AKT serine/threonine kinase 1)
- SLC2A3 (solute carrier family 2 member 3)
- CYP3A4 (cytochrome P450 family 3 subfamily A member 4): Potency 3981.1 nM
- HSD17B10 (hydroxysteroid 17-beta dehydrogenase 10): Potency 31622.8 nM
- HTT (huntingtin): Potency 2238.7 nM
- EHMT2 (euchromatic histone lysine methyltransferase 2): Potency 7943.3 nM
- SMN1; SMN2: Potency 8912.5 nM; Potency 12589.3 nM; Potency 14125.4 nM
- TP53 (tumor protein p53): Potency 10000.0 nM; Potency 6309.6 nM
- NPC1 (NPC intracellular cholesterol transporter 1): Potency 18356.4 nM
- NFKB2 (nuclear factor kappa B subunit 2): EC50 5203.0 nM
- GFER (growth factor, augmenter of liver regeneration): AC50 4021.0 nM
